Organism: Homo sapiens
Source: GenCC gene-disease validity submissions

Genes (1):
- ALG8 (ALG8 alpha-1,3-glucosyltransferase): limited (autosomal dominant, Ambry Genetics); strong (autosomal dominant, Genomics England PanelApp); strong (autosomal dominant, Labcorp Genetics (formerly Invitae)) PMID:35778421; strong (autosomal dominant, PanelApp Australia) PMID:36574950

Disease: polycystic liver disease 3 with or without kidney cysts
Identifier: MONDO:0054743
